microRNA set: mir-199
Organism: Gallus gallus
Source: miEAA, miRBase Family precursor

microRNAs (2):
gga-mir-199-1 gga-mir-199-2
